Organism: Homo sapiens
Source: Harmonizome dataset DepMap CRISPR Gene Dependency
Set type: cell line
Association: gene-cell line associations by sensitivity of cell line to gene knockdown
Measurement: relative cell proliferation

Genes (219):
IP6K1, CSTB, FOXF1, CYTH3, AQP11, ZNF589, HRH2, MMD2, OR10G3, OR2Z1, ITGB3, KIR3DL2, KLF14, OR8D4, TMEM202, PAPSS1, PDGFRB, IGFBP2, LRRC32, EOLA2, ANKRD62, PARK7, ECEL1, GGA3, GNPTG,
KLF11, CHAD, PIK3CB, RTP2, HELZ2, WDR11, OR2M4, SOSTDC1, OR8S1, PRDX1, WNT3, DDX31, MAFK, SFTPD, PPP1R13L, TTYH3, AQP5, RBFOX2, PINX1, ESYT2, ASB18, C1orf159, ZSWIM8, IGDCC4, TMEM175,
WDR89, GRID2IP, SUSD1, CDK5R2, XIRP1, CCDC166, USP14, PDE6D, AGXT, HIF3A, C2orf72, OR2L2, MINDY3, OR13D1, PPDPF, OR2V2, SOCS3, ITPK1, XCL2, ZNF32, WNT10A, LPAR1, ACSF2, ZNF662, TMEM52,
AASS, NEU4, ZNF576, SLC26A11, PIGG, TRIO, ZNF287, TNFRSF25, GANAB, CHMP1A, SPATA20, NYNRIN, SLC4A3, CD40, C16orf46, HLTF, ADPGK, PRRT4, KAZN, APTX, PDE6G, COLGALT2, ZNF587, PXK, SPATA3,
FLT4, ALKBH8, WNT11, SLC22A4, DENND11, RIC8A, POMT2, RTP5, OR1J1, LRRC46, PXDN, CDK5RAP3, QRICH2, FMNL3, FES, TMEM71, SLC16A14, ZNF454, CMPK2, PSMB11, MAN2C1, NUDT17, APBB1, GLDN, GOLGA1,
POTEF, PTP4A3, TCEAL9, GRIN2B, TPSD1, DRC9, EVPL, CDC42EP5, OR52K2, LMNA, AKR7A2, ALG10, TGM7, POTEH, TMC8, FAM193B, ZNF22, STK26, RHCE, CCDC170, OR2B2, ACTN1, FREM1, ZCCHC24, SPP2,
UBB, OR2H2, ADAM11, TRAPPC2L, PER3, CRAT, SCGB3A1, ATP4B, FSCN1, SGSH, ARF6, PARN, VRTN, KIFBP, PLXNB1, LRSAM1, OR2T5, ZBTB34, LTBP2, ADAT2, KIF12, UBXN10, MCF2L, IFIT1B, FBRSL1,
EPN3, ITPKA, GGNBP2, NUSAP1, OR2T10, INTS13, GPR152, DNAAF8, AIMP2, CD2BP2, HUS1B, C19orf25, PTPRK, FGD1, NAF1, PRM1, AAAS, OR2L5, SCUBE2, NLGN2, TRIM68, ATXN1, COL4A4, RAB20, ZNF821,
CARD10, TIMM8A, COL4A3, EIF5AL1, WDR4, GPNMB, LRCH3, PDZD7, TBC1D16, TEAD1, LCN2, SDK1, MPST, TMEM158, FOXK1, HGH1, RHOU, UFC1, RTP4

Gene set: SW1088
Link: https://depmap.org/portal/cell_line/ACH-000437
